# Nucleases (hydrolytic mechanism) (NASE)

Organism: Drosophila melanogaster
Source: FlyBase gene groups

Dna nucleases (DNASE) (46):
- CG12917 (uncharacterized protein)
- CG14062 (uncharacterized protein)
- CG14118 (uncharacterized protein)
- CG14120 (uncharacterized protein)
- CG3165 (uncharacterized protein)
- CG33346 (uncharacterized protein)
- CG3358 (uncharacterized protein)
- CG3819 (uncharacterized protein)
- CG42391 (uncharacterized protein)
- CG43345 (uncharacterized protein)
- CG6171 (uncharacterized protein)
- CG6839 (uncharacterized protein)
- CG7139 (uncharacterized protein)
- CG8679 (uncharacterized protein)
- Dcr-1 (Dicer-1)
- Dcr-2 (Dicer-2)
- Dna2 (DNA replication helicase/nuclease 2)
- DNaseII (Deoxyribonuclease II)
- Drep4 (DNA fragmentation factor-related protein 4)
- EndoG (Endonuclease G)
- Fen1 (Flap endonuclease 1)
- Gen (XPG-like endonuclease)
- hdm (hold'em)
- mei-9 (meiotic 9)
- mre11 (meiotic recombination 11)
- mus201 (mutagen-sensitive 201)
- mus81 (mus81)
- Pld3 (Phospholipase D family member 3)
- PolA1 (DNA polymerase alpha subunit 1)
- PolD1 (DNA polymerase delta subunit 1)
- PolE1 (DNA polymerase epsilon subunit 1)
- PolG1 (DNA polymerase gamma subunit 1)
- Rad9 (Rad9)
- RpLP0 (Ribosomal protein LP0)
- Rrp1 (Recombination repair protein 1)
- Sid (Stress induced DNase)
- slx1 (nuclease slx1)
- Snm1 (Snm1)
- Snp (Snipper)
- Tengl1 (Testis EndoG-Like 1)
- Tengl2 (Testis EndoG-Like 2)
- Tengl3 (Testis EndoG-Like 3)
- Tengl4 (Testis EndoG-Like 4)
- tos (tosca)
- Ude (Uracil-DNA degrading factor)
- WRNexo (WRN exonuclease)

Rna nucleases (RNASE) (68):
- AGO1 (Argonaute-1)
- AGO2 (Argonaute 2)
- AGO3 (Argonaute 3)
- aub (aubergine)
- CG10214 (uncharacterized protein)
- CG11269 (uncharacterized protein)
- CG11980 (uncharacterized protein)
- CG12375 (uncharacterized protein)
- CG12917 (uncharacterized protein)
- CG13690 (uncharacterized protein)
- CG14062 (uncharacterized protein)
- CG14118 (uncharacterized protein)
- CG14120 (uncharacterized protein)
- CG16790 (uncharacterized protein)
- CG2145 (uncharacterized protein)
- CG2972 (uncharacterized protein)
- CG31759 (uncharacterized protein)
- CG32075 (uncharacterized protein)
- CG33346 (uncharacterized protein)
- CG3819 (uncharacterized protein)
- CG42360 (uncharacterized protein)
- CG6839 (uncharacterized protein)
- CG9117 (uncharacterized protein)
- Clp (Clipper)
- Cpsf73 (Cleavage and polyadenylation specificity factor 73)
- cu (curled)
- Dcr-1 (Dicer-1)
- Dcr-2 (Dicer-2)
- Dis3 (Dis3)
- Dis3l2 (Dis3 like 3'-5' exoribonuclease 2)
- drosha (drosha)
- EndoG (Endonuclease G)
- EndoU (Endoribonuclease U-specific)
- Exd2 (Exonuclease 3'-5' domain-containing 2)
- Fen1 (Flap endonuclease 1)
- IntS11 (Integrator 11)
- Ire1 (Inositol-requiring enzyme-1)
- ldbr (lariat debranching enzyme)
- mldr (mulder)
- Nbr (Nibbler)
- PAN2 (Poly(A)-binding protein-dependent poly(A) ribonuclease 2)
- pcm (pacman)
- piwi (P-element induced wimpy testis)
- PNPase (Polynucleotide phosphorylase)
- PolrMT (RNA polymerase mitochondrial)
- Pop2 (Pop2)
- Rai1 (Rat1 Interacting Protein 1)
- Rat1 (Rat1 5'-3' exoribonuclease)
- Regnase-1 (Regnase 1)
- Rexo5 (RNA exonuclease 5)
- RNASEK (Ribonuclease kappa)
- RNaseMRP:RNA (Ribonuclease MRP RNA)
- RNaseP:RNA (Ribonuclease P RNA)
- RNaseZ (Ribonuclease Z)
- rnh1 (ribonuclease H1)
- Rrp6 (Rrp6)
- Rtc1 (Rtc1)
- Sid (Stress induced DNase)
- Smg6 (Smg6)
- Snp (Snipper)
- Swt1 (Swt1 RNA endoribonuclease)
- Tengl1 (Testis EndoG-Like 1)
- Tengl2 (Testis EndoG-Like 2)
- Tengl3 (Testis EndoG-Like 3)
- Tengl4 (Testis EndoG-Like 4)
- Trax (Translin associated factor X)
- twin (twin)
- zuc (zucchini)

Unclassified nucleases (NASE-U) (7):
CG12877, CG6833, Tudor-SN, prage, CG18809, egl, Ddx1

Identifier: FBgg0001544
Parent terms: subgroup of Ester bond hydrolases (EBH)
Child terms with annotated genes: Dna nucleases (DNASE) (46); Rna nucleases (RNASE) (68); Unclassified nucleases (NASE-U) (7)
